Organism: Homo sapiens
Source: Enrichr library PFOCR Pathways 2023
Set type: genes read from a pathway figure of a published paper
Resource: https://pfocr.wikipathways.org/

Genes (10):
- ATF2 (activating transcription factor 2)
- SMAD2 (SMAD family member 2)
- SMAD3 (SMAD family member 3)
- SMAD4 (SMAD family member 4)
- SMAD6 (SMAD family member 6)
- SMAD7 (SMAD family member 7)
- TAB1 (TGF-beta activated kinase 1 (MAP3K7) binding protein 1)
- TAB2 (TGF-beta activated kinase 1 (MAP3K7) binding protein 2)
- TGFB1 (transforming growth factor beta 1)
- TRAF6 (TNF receptor associated factor 6)

Set: PMC4715161 F2
Study: PMC4715161
